# PMC4638384 F1

Organism: Homo sapiens
Source: Enrichr library PFOCR Pathways 2023
Set type: genes read from a pathway figure of a published paper
Resource: https://pfocr.wikipathways.org/

Genes (10):
- LATS1 (large tumor suppressor kinase 1)
- LATS2 (large tumor suppressor kinase 2)
- MST1 (macrophage stimulating 1)
- SAV1 (salvador family WW domain containing protein 1)
- TAFAZZIN (tafazzin, phospholipid-lysophospholipid transacylase)
- TEAD1 (TEA domain transcription factor 1)
- TEAD2 (TEA domain transcription factor 2)
- TEAD3 (TEA domain transcription factor 3)
- TEAD4 (TEA domain transcription factor 4)
- VGLL4 (vestigial like family member 4)

Study: PMC4638384
